microRNA set: ANXA4
Species: Homo sapiens
Database: miEAA, miRTarBase mature

microRNAs (8):
hsa-miR-8061, hsa-miR-548u, hsa-miR-7161-5p, hsa-miR-1246, hsa-miR-34a-5p, hsa-miR-4760-5p, hsa-miR-3134, hsa-miR-4320
